Cellular Response to Fibroblast Growth Factor Stimulus (GO:0044344)
Homo sapiens, Enrichr library GO Biological Process 2026

Set type: genes annotated to a Gene Ontology biological process
Resource: http://www.geneontology.org/

Genes (57):
- FRS2 (fibroblast growth factor receptor substrate 2)
- TRIM71 (tripartite motif containing 71)
- FGF22 (fibroblast growth factor 22)
- HYAL2 (hyaluronidase 2)
- FGF8 (fibroblast growth factor 8)
- ZFP36L1 (ZFP36 like 1 zinc finger CCCH-type)
- KL (klotho)
- CD44 (CD44 molecule (IN blood group))
- FGF17 (fibroblast growth factor 17)
- FGF5 (fibroblast growth factor 5)
- FIBP (FGF1 intracellular binding protein)
- DLL4 (delta like canonical Notch ligand 4)
- FGF2 (fibroblast growth factor 2)
- FGFR2 (fibroblast growth factor receptor 2)
- PTPN11 (protein tyrosine phosphatase non-receptor type 11)
- SHCBP1 (SHC binding and spindle associated 1)
- FGF20 (fibroblast growth factor 20)
- FGF4 (fibroblast growth factor 4)
- FGF7 (fibroblast growth factor 7)
- FGF18 (fibroblast growth factor 18)
- FGFR3 (fibroblast growth factor receptor 3)
- FLRT2 (fibronectin leucine rich transmembrane protein 2)
- CRIPTO (cripto, EGF-CFC family member)
- DSTYK (dual serine/threonine and tyrosine protein kinase)
- CEP57 (centrosomal protein 57)
- CCL5 (C-C motif chemokine ligand 5)
- FRS3 (fibroblast growth factor receptor substrate 3)
- CHURC1 (churchill domain containing 1)
- FGF3 (fibroblast growth factor 3)
- NDNF (neuron derived neurotrophic factor)
- ZFP36 (ZFP36 zinc finger CCCH-type)
- ITGB1BP1 (integrin subunit beta 1 binding protein 1)
- EGR3 (early growth response 3)
- FLRT1 (fibronectin leucine rich transmembrane protein 1)
- CCL2 (C-C motif chemokine ligand 2)
- FLRT3 (fibronectin leucine rich transmembrane protein 3)
- ZFP36L2 (ZFP36 like 2 zinc finger CCCH-type)
- FGF16 (fibroblast growth factor 16)
- FGF14 (fibroblast growth factor 14)
- TBX1 (T-box transcription factor 1)
- FGF1 (fibroblast growth factor 1)
- FGF9 (fibroblast growth factor 9)
- FGFR1 (fibroblast growth factor receptor 1)
- GALNT3 (polypeptide N-acetylgalactosaminyltransferase 3)
- HYAL1 (hyaluronidase 1)
- SHOC2 (SHOC2 leucine rich repeat scaffold protein)
- RAB14 (RAB14, member RAS oncogene family)
- FGF6 (fibroblast growth factor 6)
- CXCL8 (C-X-C motif chemokine ligand 8)
- NR4A1 (nuclear receptor subfamily 4 group A member 1)
- FGFR4 (fibroblast growth factor receptor 4)
- FGF21 (fibroblast growth factor 21)
- FGF19 (fibroblast growth factor 19)
- FGF23 (fibroblast growth factor 23)
- FGF10 (fibroblast growth factor 10)
- FGF12 (fibroblast growth factor 12)
- KIF16B (kinesin family member 16B)
